ACTR3 (Homo sapiens): relations recorded in MSigDB transcription factor motif sets

ACTR3 has its expression controlled by AR; ELF2; ETS1; ETS2; HOXA4; LEF1; MAZ; SRF.